decreased type I pneumocyte number
Mus musculus, Mouse Genome Informatics, Mammalian Phenotype annotations of single-gene genotypes

reduced number of the flattened, branched squamous cells that covers more than 98 percent of the alveolar surface, and have thin (50-100 nm) cytoplasmic extensions to form the air-blood barrier essential for normal gas exchange

Identifier: MP:0010816
Synonyms: decreased AT1 number; decreased ATI number; decreased lung type 1 cell number; decreased membranous pneumocyte number; decreased Pulmonary alveolar type I cell number; decreased small alveolar cell number
Parent terms: is a abnormal type I pneumocyte morphology
Child terms with annotated genes: absent type I pneumocytes (2)

Genes whose perturbation gives this phenotype (6):
- Nr3c1 (nuclear receptor subfamily 3, group C, member 1): Nr3c1<tm1Gsc>/Nr3c1<tm1Gsc> PMID:14578211
- Snx5 (sorting nexin 5): Snx5<Gt(XA155)Byg>/Snx5<Gt(XA155)Byg> PMID:23526992
- Fstl1 (follistatin-like 1): Fstl1<tm1.1Ning>/Fstl1<tm1.1Ning> PMID:21482757
- Wnt7b (WNT family member 7B): Wnt7b<tm1Eem>/Wnt7b<tm1Eem> PMID:12361974
- Wfdc2 (WAP four-disulfide core domain 2): Wfdc2<em1Fcw>/Wfdc2<em1Fcw> PMID:31780266
- Emb (embigin): Emb<tm1Heij>/Emb<tm1Heij> PMID:38318368

Further genes annotated to more specific terms (2):
Abca3 Pthlh
